Organism: Homo sapiens
Source: DSigDB
Evidence: text mining of abstracts

Genes named with it (3):
- IL6 (interleukin 6): PMID 23603753, 24262494, 23743168, 24168989, 23662915
- ATP4A (ATPase H+/K+ transporting subunit alpha): PMID 21980231, 19957195, 23170045, 21359522, 23966811, 23170050
- OPTN (optineurin): PMID 20607584, 20607584, 20556513, 22890316, 23603753, 20198424

Compound: rebamipide
